Gene set: Hyperimmunoglobulin M syndrome
Species: Homo sapiens
Database: Enrichr library DisGeNET
Set type: genes associated with a disease
Resource: https://www.disgenet.org

Genes (13):
- AICDA (activation induced cytidine deaminase)
- CCNO (cyclin O)
- CD27 (CD27 molecule)
- CD40 (CD40 molecule)
- CD40LG (CD40 ligand)
- CHI3L1 (chitinase 3 like 1)
- FCER2 (Fc epsilon receptor II)
- IKBKG (inhibitor of nuclear factor kappa B kinase regulatory subunit gamma)
- IL2RA (interleukin 2 receptor subunit alpha)
- IL4 (interleukin 4)
- ISG20 (interferon stimulated exonuclease gene 20)
- REL (REL proto-oncogene, NF-kB subunit)
- UNG (uracil DNA glycosylase)
